GO term: neuronal cell body
Species: Macaca mulatta
Database: Gene Ontology annotations
Description: The portion of a neuron that includes the nucleus, but excludes cell projections such as axons and dendrites.
Identifier: GO:0043025
Synonyms: neuron cell body; neuronal cell soma
Parent terms: is a cell body; part of somatodendritic compartment
Child terms with annotated genes: neuronal cell body membrane (14); axon hillock (4); perikaryon (77); apical pole of neuron (1)
Aspect: cellular component
Evidence codes: IBA biological aspect of ancestor; IEA electronic annotation; ISS sequence or structural similarity

Genes annotated directly (10):
- LRP4 (LDL receptor related protein 4): located in, ISS
- HPN (hepsin): located in, ISS
- KCNQ1 (potassium voltage-gated channel subfamily Q member 1): is active in, IEA
- GABRD (gamma-aminobutyric acid type A receptor subunit delta): part of, IEA
- GDPD5 (glycerophosphodiester phosphodiesterase domain containing 5): part of, IEA
- SOD1 (superoxide dismutase 1): located in, IEA; ISS
- SCN11A (sodium voltage-gated channel alpha subunit 11): is active in, IEA
- APOD (apolipoprotein D): located in, ISS
- SLC1A1 (solute carrier family 1 member 1): is active in, IEA | located in, IEA
- VPS13A (vacuolar protein sorting 13 homolog A): is active in, IEA

Genes annotated directly: located in, IEA (105):
- A0A1D5Q2R6
- AGFG1 (ArfGAP with FG repeats 1)
- ALCAM (activated leukocyte cell adhesion molecule)
- AMIGO1 (adhesion molecule with Ig like domain 1)
- APOB (apolipoprotein B)
- ARHGEF2 (Rho/Rac guanine nucleotide exchange factor 2)
- ASCL1 (achaete-scute family bHLH transcription factor 1)
- ATP13A2 (ATPase cation transporting 13A2)
- ATP1A3 (ATPase Na+/K+ transporting subunit alpha 3)
- ATP2B2 (ATPase plasma membrane Ca2+ transporting 2)
- ATP7A (ATPase copper transporting alpha)
- ATXN10 (ataxin 10)
- CALB1 (calbindin 1)
- CDC42 (cell division cycle 42)
- CNNM1 (cyclin and CBS domain divalent metal cation transport mediator 1)
- CNTN2 (contactin 2)
- CPNE5 (copine 5)
- CRMP1 (collapsin response mediator protein 1)
- CX3CL1 (C-X3-C motif chemokine ligand 1)
- CYP17A1 (cytochrome P450 family 17 subfamily A member 1)
- DAB2IP (DAB2 interacting protein)
- DCTN1 (dynactin subunit 1)
- DENND1A (DENN domain containing 1A)
- DNER (delta/notch like EGF repeat containing)
- DPYSL2 (dihydropyrimidinase like 2)
- DPYSL5 (dihydropyrimidinase like 5)
- ELOVL5 (ELOVL fatty acid elongase 5)
- ENO2 (enolase 2)
- EPHB2 (EPH receptor B2)
- FRMD7 (FERM domain containing 7)
- FZD3 (frizzled class receptor 3)
- GABRA2 (gamma-aminobutyric acid type A receptor subunit alpha2)
- GLRA1 (glycine receptor alpha 1)
- GNA12 (G protein subunit alpha 12)
- GRIK2 (glutamate ionotropic receptor kainate type subunit 2)
- GRIN3A (glutamate ionotropic receptor NMDA type subunit 3A)
- GRIN3B (glutamate ionotropic receptor NMDA type subunit 3B)
- GSK3B (glycogen synthase kinase 3 beta)
- HCFC1 (host cell factor C1)
- HDAC1 (histone deacetylase 1)
- HSP90AB1 (heat shock protein 90 alpha family class B member 1)
- IAPP (islet amyloid polypeptide)
- IL6ST (interleukin 6 cytokine family signal transducer)
- INPP5F (inositol polyphosphate-5-phosphatase F)
- KIF5A (kinesin family member 5A)
- KIF5C (kinesin family member 5C)
- KREMEN1 (kringle containing transmembrane protein 1)
- L1CAM (L1 cell adhesion molecule)
- LRRK2 (leucine rich repeat kinase 2)
- MAP2 (microtubule associated protein 2)
- MAPK8IP2 (mitogen-activated protein kinase 8 interacting protein 2)
- MME (membrane metalloendopeptidase)
- MUL1 (mitochondrial E3 ubiquitin protein ligase 1)
- MYH10 (myosin heavy chain 10)
- MYO10 (myosin X)
- MYO1D (myosin ID)
- MYO6 (myosin VI)
- NEUROG1 (neurogenin 1)
- P2RX6 (purinergic receptor P2X 6)
- PI4K2A (phosphatidylinositol 4-kinase type 2 alpha)
- PICALM (phosphatidylinositol binding clathrin assembly protein)
- PMM1 (phosphomannomutase 1)
- PMM2 (phosphomannomutase 2)
- PPP2R1A (protein phosphatase 2 scaffold subunit Aalpha)
- PRKAA1 (protein kinase AMP-activated catalytic subunit alpha 1)
- PRKAA2 (protein kinase AMP-activated catalytic subunit alpha 2)
- PSEN1 (presenilin 1)
- PTPRF (protein tyrosine phosphatase receptor type F)
- RAB17 (RAB17, member RAS oncogene family)
- RAC3 (Rac family small GTPase 3)
- RIN3 (Ras and Rab interactor 3)
- RTN1 (reticulon 1)
- RTN4 (reticulon 4)
- RTN4R (reticulon 4 receptor)
- S100A5 (S100 calcium binding protein A5)
- S100B (S100 calcium binding protein B)
- SCN1A (sodium voltage-gated channel alpha subunit 1)
- SERPINI1 (serpin family I member 1)
- SKOR1 (SKI family transcriptional corepressor 1)
- SLC1A3 (solute carrier family 1 member 3)
- SLC22A3 (solute carrier family 22 member 3)
- SLC38A7 (solute carrier family 38 member 7)
- SLC3A2 (solute carrier family 3 member 2)
- SLC4A10 (solute carrier family 4 member 10)
- SLC6A1 (solute carrier family 6 member 1)
- SLC6A3 (solute carrier family 6 member 3)
- SNAP47 (synaptosome associated protein 47)
- SPTBN2 (spectrin beta, non-erythrocytic 2)
- SRR (serine racemase)
- STMN2 (stathmin 2)
- SYT5 (synaptotagmin 5)
- TANC1 (tetratricopeptide repeat, ankyrin repeat and coiled-coil containing 1)
- TBX21 (T-box transcription factor 21)
- TGFB2 (transforming growth factor beta 2)
- TMEM50A (transmembrane protein 50A)
- TMPRSS3 (transmembrane serine protease 3)
- TNN (tenascin N)
- TTBK1 (tau tubulin kinase 1)
- TUBB3 (tubulin beta 3 class III)
- TUBB4A (tubulin beta 4A class IVa)
- UBB (ubiquitin B)
- UNC5C (unc-5 netrin receptor C)
- ZC4H2 (zinc finger C4H2-type containing)
- ZNF804A (zinc finger protein 804A)
- ZPR1 (ZPR1 zinc finger)

Genes annotated directly: is active in, IBA | located in, IEA (18):
- KCND2 (potassium voltage-gated channel subfamily D member 2)
- MAST1 (microtubule associated serine/threonine kinase 1)
- A0A5F7ZAB3
- KLHL14 (kelch like family member 14)
- KNCN (kinocilin)
- CIB1 (calcium and integrin binding 1)
- KCNA1 (potassium voltage-gated channel subfamily A member 1)
- HSP90AA1 (heat shock protein 90 alpha family class A member 1)
- ERMN (ermin)
- KLHL1 (kelch like family member 1)
- PJVK (pejvakin)
- SLC12A2 (solute carrier family 12 member 2)
- COBL (cordon-bleu WH2 repeat protein)
- MAP1B (microtubule associated protein 1B)
- SEZ6L (seizure related 6 homolog like)
- CACNA1A (calcium voltage-gated channel subunit alpha1 A)
- MAP1A (microtubule associated protein 1A)
- NRSN1 (neurensin 1)

Genes annotated directly: is active in, IBA (46):
BRINP1 BRINP2 BRINP3 CACNA1B CACNA1E CARTPT CHRNA7 CRH DSCAM GAL GPM6A KCNB2 KCND1 KCND3 KCNN1 KCNN2 KCNN3 KCNN4 LOC114669717 MAP1S MBP NAPEPLD NCAM1 NRSN2 PDE1A
PDE1B PDE1C PDYN PENK PNOC PPP1R1B PTK7 RAB1B SARM1 SNCA SNCB SNCG SORBS2 SRD5A1 SRD5A2 STAU1 STAU2 STRN STRN3 STRN4 UCN

Genes annotated directly: located in, IEA | is active in, IBA (5):
SLC12A5, FBXO31, CD200, SEZ6L2, SEZ6

Further genes annotated to more specific terms (74):
- A0A5F7ZV16
- APP (amyloid beta precursor protein)
- ASTN2 (astrotactin 2)
- ATOH7 (atonal bHLH transcription factor 7)
- AZIN2 (antizyme inhibitor 2)
- CACNA1C (calcium voltage-gated channel subunit alpha1 C)
- CADM2 (cell adhesion molecule 2)
- CD22 (CD22 molecule)
- CDK5R1 (cyclin dependent kinase 5 regulatory subunit 1)
- CPLX1 (complexin 1)
- CPLX2 (complexin 2)
- CPNE6 (copine 6)
- CTNND2 (catenin delta 2)
- DBNL (drebrin like)
- DHX36 (DEAH-box helicase 36)
- DIP2B (disco interacting protein 2 homolog B)
- ELAVL4 (ELAV like RNA binding protein 4)
- EPM2A (EPM2A glucan phosphatase, laforin)
- FCHSD1 (FCH and double SH3 domains 1)
- FLRT1 (fibronectin leucine rich transmembrane protein 1)
- FMR1 (Fragile X messenger ribonucleoprotein 1)
- G3BP1 (G3BP stress granule assembly factor 1)
- GAP43 (growth associated protein 43)
- GHRH (growth hormone releasing hormone)
- GIGYF2 (GRB10 interacting GYF protein 2)
- HDAC6 (histone deacetylase 6)
- HOGA1 (4-hydroxy-2-oxoglutarate aldolase 1)
- KCNA2 (potassium voltage-gated channel subfamily A member 2)
- KCNB1 (potassium voltage-gated channel subfamily B member 1)
- KCNC1 (potassium voltage-gated channel subfamily C member 1)
- KCNC2 (potassium voltage-gated channel subfamily C member 2)
- KCNC3 (potassium voltage-gated channel subfamily C member 3)
- KCNC4 (potassium voltage-gated channel subfamily C member 4)
- KCNE3 (potassium voltage-gated channel subfamily E regulatory subunit 3)
- KCNK1 (potassium two pore domain channel subfamily K member 1)
- KLHL24 (kelch like family member 24)
- KNDC1 (kinase non-catalytic C-lobe domain containing 1)
- LOC708538 (survival motor neuron protein pseudogene)
- LOC715795 (solute carrier family 2, facilitated glucose transporter member 3)
- LRIT3 (leucine rich repeat, Ig-like and transmembrane domains 3)
- NDEL1 (nudE neurodevelopment protein 1 like 1)
- NEURL1 (neuralized E3 ubiquitin protein ligase 1)
- NGFR (nerve growth factor receptor)
- NYX (nyctalopin)
- OPRD1 (opioid receptor delta 1)
- OPRK1 (opioid receptor kappa 1)
- OPRL1 (opioid related nociceptin receptor 1)
- OPRM1 (opioid receptor mu 1)
- PRKCZ (protein kinase C zeta)
- PTPRS (protein tyrosine phosphatase receptor type S)
- RACK1 (receptor for activated C kinase 1)
- RGS8 (regulator of G protein signaling 8)
- RNF112 (ring finger protein 112)
- RTN4RL1 (reticulon 4 receptor like 1)
- RTN4RL2 (reticulon 4 receptor like 2)
- SCN1B (sodium voltage-gated channel beta subunit 1)
- SEMA4F (ssemaphorin 4F)
- SHTN1 (shootin 1)
- SIRT2 (sirtuin 2)
- SLC2A3 (solute carrier family 2 (facilitated glucose transporter), member 3)
- SLC4A8 (solute carrier family 4 member 8)
- SLC5A7 (solute carrier family 5 member 7)
- SLC6A2 (solute carrier family 6 member 2)
- SMN1 (survival of motor neuron 1, telomeric)
- SORCS2 (sortilin related VPS10 domain containing receptor 2)
- SYAP1 (synapse associated protein 1)
- TH (tyrosine hydroxylase)
- TMEM100 (transmembrane protein 100)
- TMEM266 (transmembrane protein 266)
- TOP1 (DNA topoisomerase I)
- TPX2 (TPX2 microtubule nucleation factor)
- UBE2D4 (ubiquitin conjugating enzyme E2 D4)
- UBXN2A (UBX domain protein 2A)
- WDFY3 (WD repeat and FYVE domain containing 3)
